# brain small vessel disease

Organism: Mus musculus
Source: Alliance of Genome Resources disease annotations
Evidence codes: IEA electronic annotation

A brain disease characterized by abnormalities in the small blood vessels in the brain.

Associated genes (6):
- Nr1d1 (nuclear receptor subfamily 1, group D, member 1): implicated via orthology, IEA based on NR1D1 (Hsa)
- Thbd (thrombomodulin): marker via orthology, IEA based on THBD (Hsa)
- H19 (H19, imprinted maternally expressed transcript): marker via orthology, IEA based on H19 (Hsa)
- Fgg (fibrinogen gamma chain): implicated via orthology, IEA based on FGG (Hsa)
- Fga (fibrinogen alpha chain): implicated via orthology, IEA based on FGA (Hsa)
- Selp (selectin, platelet): marker via orthology, IEA based on SELP (Hsa)

Further genes annotated to more specific terms (19):
Agt, mt-Tl1, mt-Nd5, mt-Co3, Col4a1, Mrm2, Gla, Col4a2, Nit1, Vdr, Itm2b, Naga, Cst3, Ctsa, Arhgef15, mt-Nd1, Colgalt1, Il1a, Ace

Identifier: DOID:0112313
Synonyms: brain small vessel diseases; BSVD; cerebral microangiopathies; cerebral microangiopathy; cerebral small vessel disease; cerebral small vessel diseases
Parent terms: is a cerebrovascular disease
Child terms with annotated genes: autosomal recessive brain small vessel disease 2B (1); brain small vessel disease 4 (1); brain small vessel disease 5 with osteoporosis (1); brain small vessel disease 6 with leukoencephalopathy (1); CST3-related cerebral amyloid angiopathy (2); brain small vessel disease 1 (1); autosomal dominant brain small vessel disease 2A (1); brain small vessel disease 3 (1); Fabry disease (6); MELAS syndrome (5)
